Curated Gene Ontology annotations of one organism
Evidence codes: ISS sequence or structural similarity

plasma membrane (cellular component, GO:0005886)
- Q17296 (Rhodopsin): located in, ISS

Organism: Cataglyphis bombycina
